Disease: cardioacrofacial dysplasia
Species: Homo sapiens
Database: GenCC gene-disease validity submissions
Identifier: MONDO:0031386

Genes (1):
- PRKACA (protein kinase cAMP-activated catalytic subunit alpha): moderate (autosomal dominant, ClinGen) PMID:20421483 PMID:33058759
